Phenotype: ventricular cardiac muscle cell differentiation
Species: Danio rerio
Database: ZFIN single-gene phenotypes, by affected structure or process
Description: The process in which a relatively unspecialized cell acquires specialized features of a ventricular cardiac muscle cell. Cardiac muscle cells are striated muscle cells that are responsible for heart contraction. The ventricle is the part of the heart that pumps blood out of the organ.
Identifier: GO:0055012
Synonyms: ventricular cardiomyocyte differentiation; ventricular heart muscle cell differentiation
Parent terms: is a cardiac muscle cell differentiation
Child terms with annotated genes: ventricular cardiac muscle cell development (3)
Aspect: biological process

Genes whose perturbation gives this phenotype (2):
- tmem88a (transmembrane protein 88 a): (decreased occurrence) WT + MO3-tmem88a + MO4-tmem88a ZDB-PUB-130816-37
- gata6 (GATA binding protein 6): (decreased process quality) gata6<wcm7/wcm7> ZDB-PUB-200626-2

Further genes annotated to more specific terms (3):
cmlc1, tnnc1a, ttn.2
